# Alcohol dehydrogenases (nadp-dependent) (AKR)

Organism: Drosophila melanogaster
Source: FlyBase gene groups

Aldose reductases (ALDR) (8):
Akr1B, ARY, CG10638, CG10863, CG12766, CG2767, CG6083, CG9436

All-trans-retinol dehydrogenases (nadp-dependent) (RDH-NADP) (8):
- CG2065 (uncharacterized protein)
- CG2070 (uncharacterized protein)
- CG30491 (uncharacterized protein)
- CG30495 (uncharacterized protein)
- CG3842 (uncharacterized protein)
- CG7675 (uncharacterized protein)
- naz (nazgul)
- Rdh1 (Retinol dehydrogenase 1)

Unclassified alcohol dehydrogenases (nadp-dependent) (AKR-U) (3):
Drat, Hk, rdhB

Carbonyl reductases (CBR) (4):
- CG31937 (uncharacterized protein)
- CG7322 (uncharacterized protein)
- Dhrs4 (Dehydrogenase/reductase 4)
- sni (sniffer)

Identifier: FBgg0000920
Parent terms: subgroup of Ch-oh oxidoreductases, nad or nadp as acceptor (OXRNAD)
Child terms with annotated genes: Aldose reductases (ALDR) (8); All-trans-retinol dehydrogenases (nadp-dependent) (RDH-NADP) (8); Unclassified alcohol dehydrogenases (nadp-dependent) (AKR-U) (3); Carbonyl reductases (CBR) (4)
